# protein import into peroxisome matrix, translocation

Organism: Mus musculus
Source: Gene Ontology annotations
Aspect: biological process
Evidence codes: IBA biological aspect of ancestor; IEA electronic annotation; ISO sequence orthology

The process in which proteins are moved across the peroxisomal membrane into the matrix. It is likely that the peroxisome targeting sequence receptor remains associated with cargo proteins during translocation.

Genes annotated directly (5):
- Pex13 (peroxisomal biogenesis factor 13): involved in, IEA; ISO
- Pex14 (peroxisomal biogenesis factor 14): acts upstream of or within, ISO | involved in, IEA; ISO
- Pex5 (peroxisomal biogenesis factor 5): involved in, IBA; ISO
- Pex5l (peroxisomal biogenesis factor 5-like): involved in, IBA
- Pex6 (peroxisomal biogenesis factor 6): involved in, IEA; ISO

Identifier: GO:0016561
Synonyms: peroxisome matrix protein import, translocation; protein translocation during peroxisome matrix protein import; protein translocation during protein import into peroxisome matrix; protein translocation during protein transport into peroxisome matrix; protein transport into peroxisome matrix, translocation
Parent terms: is a intracellular protein transmembrane transport; part of protein import into peroxisome matrix
